# endomitotic cell cycle

Organism: Drosophila melanogaster
Source: Gene Ontology annotations
Aspect: biological process
Evidence codes: IGI genetic interaction; IMP mutant phenotype; TAS traceable author statement

A mitotic cell cycle in which chromosomes are replicated and sister chromatids separate, but spindle formation, nuclear membrane breakdown and nuclear division do not occur, resulting in an increased number of chromosomes in the cell.

Genes annotated directly (11):
- geminin (geminin): involved in, IMP PMID:18321983
- Cdc7 (Cdc7 kinase): involved in, IMP PMID:25451925
- Rbf (Retinoblastoma-family protein): involved in, TAS PMID:14616073
- mi (minus): involved in, IMP PMID:19723762
- Cdc23 (Cell division cycle 23): involved in, IMP PMID:18321983
- Dp (DP transcription factor): involved in, TAS PMID:14616073
- APC10 (Anaphase Promoting Complex subunit 10): involved in, IGI with Cdc23 PMID:18321983
- Skp2 (S-phase kinase-associated protein 2): involved in, IMP PMID:21827746
- PolE1 (DNA polymerase epsilon subunit 1): involved in, IMP PMID:22245183
- E2f2 (E2F transcription factor 2): involved in, TAS PMID:14616073
- Cks85A (Cyclin-dependent kinase subunit 85A): involved in, IMP PMID:21827746

Identifier: GO:0007113
Parent terms: is a mitotic cell cycle
